CTCF LIMB MM9
Mus musculus (genes given as human orthologs), ChEA3, ENCODE ChIP-seq library

Content: genes bound by the factor in one ENCODE ChIP-seq experiment

Putative targets (1736):
AAAS, AAMP, AARS2, AASDH, ABCA2, ABCA3, ABCB4, ABCB7, ABCD2, ABCD4, ABHD14B, ABLIM3, ABRACL, ABTB1, ABTB2, ACAN, ACCS, ACKR3, ACOT2, ACOT9, ACTL6B, ACYP2, ADAM17, ADAM22, ADAMTS10,
ADAMTS14, ADAMTS15, ADAMTS8, ADAMTSL5, ADAP1, ADAP2, ADAR, ADAT1, ADCK5, ADCY2, ADCY4, ADCY7, ADD2, ADGRB1, ADORA2A, ADPRM, ADPRS, AFAP1L2, AFG1L, AFG2A, AGER, AGFG1, AGTPBP1, AGTR1, AHCTF1,
AHDC1, AHR, AHRR, AIFM3, AIG1, AIMP1, AIP, AIRE, AIRN, AKIRIN1, ALDH3A2, ALDH5A1, ALDH7A1, ALG5, ALKBH2, ALPL, AMDHD1, AMFR, AMIGO3, AMPH, ANGPTL2, ANKLE1, ANKRD35, ANKRD44, ANKRD46,
ANKRD52, ANKRD6, ANKRD60, ANP32B, ANTXR1, ANXA5, AP1AR, AP1M2, AP4E1, APBA2, APBB2, API5, APLN, APMAP, APOO, APP, AQR, ARHGAP23, ARHGAP24, ARHGAP26, ARHGAP39, ARHGDIA, ARID3C, ARIH2, ARL15,
ARL2, ARL3, ARL8B, ARMC5, ARMC8, ARMCX4, ARPC1A, ARPC3, ARRB1, ASAP2, ASB13, ASB6, ASF1A, ASPH, ASXL1, ATAD2B, ATG12, ATG16L1, ATG16L2, ATL1, ATMIN, ATP10D, ATP5F1B, ATP5F1C, ATP5MC2,
ATP6V0C, ATP6V0E1, ATP6V1C1, ATP6V1G2, ATP7A, ATXN1L, ATXN3, ATXN7L1, ATXN7L2, AUH, AURKB, AUTS2, AXIN1, AXIN2, B3GALT4, B3GLCT, B3GNT2, B3GNT7, B4GALNT1, B4GALT6, BACE1, BACE2, BAHD1, BAK1, BANF1,
BATF3, BAZ2A, BCAN, BCDIN3D, BCL2L1, BCS1L, BDH2, BECN1, BEND6, BEND7, BICD1, BICDL2, BIN2, BIVM, BNC2, BNIP3L, BOD1L1, BOLA3, BOLL, BRD7, BRIP1, BRWD3, BSX, BTBD6, BTC,
BTG1, BUD23, C1D, C1QBP, C1QL3, C1QTNF12, C1RL, CAB39, CACFD1, CACHD1, CAD, CALB2, CALM1, CALU, CALY, CAMK2D, CAMSAP2, CAP2, CAPN1, CAPN5, CAPRIN2, CARD11, CARM1, CATSPER2, CATSPER4,
CAV1, CAVIN2, CBFA2T2, CCBE1, CCDC121, CCDC122, CCDC125, CCDC126, CCDC138, CCDC177, CCDC6, CCDC85A, CCDC85B, CCDC90B, CCNT1, CCT7, CD200, CD46, CDAN1, CDC25B, CDC7, CDH11, CDH13, CDH22, CDIPT,
CDK2, CDKL1, CDKL5, CDS1, CEBPA, CELF1, CELF5, CEMIP2, CENATAC, CENPC, CENPS, CENPW, CEP128, CEP152, CEP19, CEP20, CEP76, CERK, CERS3, CFAP43, CFAP58, CGNL1, CGREF1, CGRRF1, CHAF1B,
CHD1, CHD1L, CHD9, CHEK2, CHORDC1, CHPF2, CHRNA7, CHST14, CHST3, CHST7, CHSY3, CIAO3, CIZ1, CLCN6, CLDN1, CLIC5, CLMP, CLU, CMTM6, CMYA5, CNIH1, CNIH2, CNNM1, CNOT3, CNTLN,
CNTNAP1, CNTNAP3, COA5, COG2, COG4, COIL, COL16A1, COL27A1, COL4A4, COL6A2, COMMD1, COMT, COMTD1, COPS5, COPS7B, COPS8, CORO1B, CORO1C, CORO2B, COXFA4, CPE, CPEB3, CPLX2, CPLX3, CPPED1,
CPSF1, CPZ, CR2, CRBN, CREBBP, CRIP2, CRISP2, CRISPLD2, CRLS1, CRTAC1, CRYZ, CSNK2A2, CSNK2B, CSTF3, CTC1, CTDSP2, CTNNA1, CTNNA2, CTSA, CUEDC1, CUEDC2, CUL5, CXXC1, CYB561D1, DAGLA,
DAPK1, DAPK2, DBNDD1, DCAF10, DCLK1, DCP1A, DCUN1D2, DDX18, DDX20, DDX21, DDX41, DDX46, DDX47, DDX51, DEF6, DEF8, DENND10, DENND1B, DENND6B, DET1, DGAT1, DGCR6, DHFR, DHRS13, DHRS4,
DHTKD1, DHX15, DHX16, DHX33, DHX38, DHX8, DHX9, DIO3OS, DIP2B, DIRAS2, DISP2, DKK1, DMAC2, DNA2, DNAJC11, DNAJC13, DNAJC15, DNAJC2, DNAJC9, DNER, DNLZ, DNM1, DNMBP, DOCK10, DOP1A,
DPH3, DPH7, DPM1, DPP8, DPY19L1, DPY19L4, DRC2, DRC4, DRD4, DSCR8, DSTYK, DTD1, DTYMK, DUSP12, DUSP22, DUSP28, DUSP4, DUSP5, DUSP6, DUT, DVL1, DYM, DYNC1LI2, EBF1, EBF2,
ECD, ECE2, ECHDC2, ECSIT, ECT2L, EDAR, EDARADD, EDC4, EDIL3, EDN2, EDNRA, EEF1A1, EEIG2, EFCAB14, EFNA1, EFNA2, EFNB3, EHD1, EHD2, EID2B, EIF2B4, EIF3C, EIF3G, EIF3K, EIF4B,
EIF4G2, EIF5B, ELAC1, ELAVL4, ELMO1, ELMOD1, ELOVL1, ELOVL7, EMC1, EML3, ENC1, ENDOV, ENTPD6, ENTPD7, EOGT, EP300, EP400, EPDR1, EPHA1, EPN2, EPS8, EPS8L2, ERC2, ERFE, ERI2,
ERLIN2, ERMP1, ESCO1, ESPN, ESS2, ESYT1, ETF1, ETV1, EVC2, EXOG, EXOSC6, EXOSC8, EXT2, EXTL3, EZH1, FA2H, FABP5, FADS1, FADS6, FAF2, FAM124A, FAM133B, FAM171A1, FAM171A2, FAM199X,
FAM20A, FAM217B, FAM220A, FAM222A, FAM3A, FAM3C, FAM43A, FAM53A, FAM89B, FAN1, FANCA, FARP1, FAS, FASTKD4, FBXL16, FBXO17, FBXO3, FBXO34, FBXO38, FBXO42, FBXO44, FBXO47, FBXO6, FBXO7, FCHO2,
FDXACB1, FFAR2, FGD6, FGF17, FGF7, FHIP2A, FIBIN, FIBP, FIGNL1, FIP1L1, FITM2, FKBP1B, FLII, FLNA, FLNB, FLRT3, FMNL3, FNTB, FOSL1, FOXA3, FOXD2, FOXJ1, FOXRED2, FPGS, FRG1,
FRMD4B, FRMD6, FST, FUBP3, FUCA1, FUNDC1, FUNDC2, FUT1, FUZ, FXN, FXR2, FYTTD1, FZD5, GAA, GABRA2, GABRA5, GALNS, GALNT10, GALNT18, GALNT4, GAS1, GASK1A, GATA6, GATAD2A, GATB,
GBE1, GCAT, GCHFR, GCLM, GCN1, GCNT4, GCSH, GDA, GDF11, GDF7, GDI1, GEMIN4, GEMIN6, GEMIN8, GFM1, GFOD1, GFRA1, GGCT, GGT7, GHITM, GIMAP8, GJA4, GJB2, GLB1, GLE1,
GLI2, GLMN, GLOD4, GLRA1, GLTP, GLUL, GMFB, GNA14, GNAI3, GNAL, GNAS, GNGT2, GNPDA2, GOLM2, GORASP2, GOSR1, GOT2, GPAA1, GPANK1, GPHA2, GPR156, GPR39, GPRC5B, GPRIN3, GPS2,
GRAMD2B, GRB10, GREB1L, GRIA4, GRIK2, GRIN1, GRIN2A, GRIN3A, GRK4, GRK5, GRM2, GSG1L, GSTK1, GSTM1, GSTM4, GSTP1, GTF2A1L, GTF2H2, GULP1, GYS1, H1-5, H1-9P, H2AX, H2BC27P, H4C1,
H4C14, HADHA, HASPIN, HAUS2, HCN1, HCN3, HDAC6, HDDC3, HDX, HEATR6, HEBP2, HECTD1, HEXB, HEYL, HHIP, HIF1A, HIF1AN, HINT1, HINT3, HIPK3, HJURP, HM13, HNRNPK, HNRNPL, HOMER3,
HOXA13, HOXA5, HOXD10, HOXD9, HPCAL1, HPS1, HS1BP3, HS3ST1, HS3ST5, HS6ST2, HSD3B7, HSH2D, HSPA8, HSPH1, HTR7, HUS1, IDH3B, IDH3G, IDI1, IDUA, IFFO1, IFI30, IFIH1, IFT38, IFT43,
IFT46, IGF2BP3, IGSF10, IGSF11, IKBKG, IL10RA, IL20RA, IL6, ILDR2, ILK, ING5, INPP5E, INPP5K, INSC, INSR, INSYN2A, INSYN2B, INTS1, INTS10, INTS11, INTS12, INTS14, IPO7, IQGAP2, IRAK1,
IRAK2, IRF4, IRF9, IRS4, ISY1, ITGA10, ITGA4, ITGA8, ITGA9, ITGB3, ITIH5, ITPA, ITPKB, ITPKC, ITPR2, ITSN1, JPT1, JTB, JUNB, KANSL1, KATNBL1, KAZN, KCNC4, KCNH4, KCNJ11,
KCNJ6, KCNK13, KCNQ1OT1, KCNV1, KCTD18, KCTD6, KCTD7, KCTD8, KDELR1, KDM1A, KDM3B, KHDRBS3, KIF11, KIF23, KIN, KIZ, KLF4, KLHL11, KLHL22, KLHL24, KLK8, KMT2E, KNDC1, KRT83, KRTCAP2,
KXD1, L3MBTL2, LACC1, LAMA1, LAMC3, LAPTM4B, LEF1, LEPROTL1, LETM2, LGALS3BP, LHFPL7, LIMCH1, LIMK2, LIMS2, LIPA, LIX1, LMBRD1, LNX2, LOXL1, LPAR1, LPAR3, LPGAT1, LRP2, LRP5, LRPAP1,
LRRC15, LRRC20, LRRC36, LRRC3B, LRRC47, LRRC49, LRRC59, LRRC7, LRRC8C, LRRTM1, LRRTM3, LRWD1, LSM1, LSM11, LSM2, LSM4, LSS, LTN1, LYPD1, LYRM9, LYSMD3, MAB21L2, MAD1L1, MALAT1, MAN2A2,
MAN2B2, MAP4K5, MAP7, MAPK14, MAPK1IP1L, MAPK7, MAPK9, MAPKAPK3, MAPKBP1, MAPT, MARS2, MARVELD1, MARVELD3, MAST1, MATN3, MATR3, MBD4, MBNL3, MC1R, MC3R, MCAM, MCM6, MCRIP2, MCRS1, MCTP1,
MDGA1, MDM2, MDP1, MEAF6, MED12L, MED13, MED15, MED21, MED23, MED4, MEI4, MELTF, METTL17, METTL22, METTL5, MFAP3L, MFHAS1, MFSD6L, MFSD8, MGAT5B, MICAL3, MID1IP1, MIEN1, MINDY1, MIOS,
MIPEP, MIR1199, MIR1247, MIR135B, MIR199B, MIR449C, MIR675, MIR718, MIS18A, MMAA, MMP14, MMP2, MNAT1, MND1, MNS1, MOB1A, MOB3B, MORN2, MOXD1, MPC2, MPP7, MPPED2, MRAP2, MREG, MRI1,
MRM1, MRM3, MRPL10, MRPL14, MRPL23, MRPL34, MRPL37, MRPL39, MRPL9, MRPS16, MRPS18B, MRPS2, MRPS33, MRPS6, MSANTD1, MSL3B, MSRB3, MSX2, MT3, MTA2, MTDH, MTHFD1L, MTHFD2L, MTIF2, MTMR6,
MTUS1, MTUS2, MYBL1, MYBL2, MYH11, MYL6B, MYO6, MYOCD, MYRF, NAA16, NAA20, NAA60, NAAA, NABP1, NABP2, NAE1, NAGA, NALCN, NAPRT, NARF, NARS1, NBN, NCK2, NCKIPSD, NDC80,
NDRG3, NDRG4, NDUFA6, NDUFA8, NDUFAB1, NDUFAF4, NDUFAF6, NDUFB10, NDUFB7, NDUFC1, NDUFS2, NECAB1, NECAB2, NECAP1, NECAP2, NEK3, NEK4, NEK9, NELFCD, NELL2, NEMP2, NENF, NEU1, NFE2L2, NFKBIE,
NFS1, NHLRC1, NHLRC3, NIFK, NIPSNAP2, NKD2, NKG7, NKIRAS2, NLE1, NME1, NME3, NOB1, NOC3L, NOC4L, NOL11, NOL12, NOL7, NOL9, NOMO1, NOP10, NOTUM, NOX4, NPAT, NPC1, NPEPL1,
NPTX2, NQO2, NR1H2, NR2C1, NR4A1, NRF1, NRGN, NRXN1, NSFL1C, NSG2, NSL1, NSMCE1, NSMCE4A, NSUN7, NTRK2, NTSR1, NUDT12, NUDT17, NUP88, NUS1, NXPH3, OCRL, OGDHL, OGFR, OMA1,
ONECUT3, OOEP, ORC3, OSBPL1A, OSBPL7, OSM, OTOP1, OTOS, OTUD3, OXA1L, OXCT1, OXNAD1, OXR1, P4HA1, PAIP2, PAK1, PALM, PALS2, PARD3, PARK7, PARL, PARM1, PCDH11X, PCDHA10, PCDHB17P,
PCDHB3, PCDHGA11, PCDHGA3, PCDHGA7, PCDHGA9, PCDHGB6, PCDHGC3, PCED1A, PCID2, PCNT, PCNX1, PCOLCE2, PCP4, PCSK7, PCYOX1L, PDCD2, PDCD5, PDE1C, PDGFC, PDGFD, PDGFRL, PDLIM1, PDRG1, PDS5A, PDS5B,
PDSS2, PDZD9, PEG10, PEX11B, PEX6, PFDN1, PFDN5, PFKL, PGAM5, PGAP2, PGGHG, PGRMC1, PHACTR2, PHC2, PHF14, PHF21A, PHF23, PHF6, PHKG1, PHLDB2, PHYH, PID1, PIDD1, PIGC, PIGO,
PIGQ, PIH1D1, PIK3C2B, PIK3IP1, PIK3R5, PIKFYVE, PIM2, PINK1, PIP4P2, PIR, PJA1, PLCB1, PLCXD1, PLD2, PLEK2, PLEKHA2, PLEKHA4, PLEKHG1, PLPP4, PLPP5, PLPP6, PLSCR1, PLXNA1, PMEPA1, PMPCB,
PNISR, PNN, PNPLA2, PNPLA3, POFUT1, POLD3, POLM, POLR1F, POLR1HASP, POLR2C, POLR2F, POLR2J, POLR2M, POLR3A, POLR3E, POLRMT, POU2F1, POU5F2, PPA2, PPARA, PPCS, PPEF2, PPIE, PPIF, PPM1F,
PPM1H, PPME1, PPP1CA, PPP1R15A, PPP1R3D, PPP1R7, PPP1R8, PPP2CB, PPP2R5B, PPP6R1, PRDM1, PRDM8, PREP, PRICKLE2, PRIM2, PRIMA1, PRIMPOL, PRKAA1, PRKAG1, PRKAG3, PRKCD, PRKCQ, PRMT3, PROB1, PRODH2,
PRPF18, PRPF40B, PRR13, PRR14, PRR3, PRRC2C, PRRG4, PRSS41, PRSS48, PRSS50, PRXL2A, PRXL2C, PSMC3, PSMD11, PSMD6, PSMD7, PSMF1, PSMG3, PSTK, PTCHD4, PTHLH, PTPN20, PTPN7, PTPN9, PTPRB,
PTPRD, PTPRE, PTPRM, PTPRO, PTPRU, PTPRVP, PVALB, PVR, PVT1, PWWP2A, PXN, PXYLP1, R3HCC1, R3HCC1L, RAB12, RAB29, RAB2B, RAB32, RAB42, RABGGTA, RAD51C, RAD51D, RAD54L, RAD9B, RAI1,
RAI14, RAI2, RALGAPB, RAPGEF1, RARRES1, RARS1, RARS2, RASAL3, RASGEF1C, RASL11A, RASL11B, RAVER2, RBBP4, RBL1, RBM17, RBM19, RBM42, RBM43, RBM45, RBM48, RBPJL, RCC1, RCC2, RDH10, RDH11,
RDH14, RELT, RENBP, RETREG1, RETREG2, RFC2, RFC3, RFFL, RFLNB, RGCC, RGS19, RGS2, RGS6, RGS9, RHBDD2, RHOT1, RIC8B, RINT1, RNASEK, RNASEL, RND1, RND3, RNF14, RNF141, RNF144A,
RNF150, RNF215, RNF216, RNF6, RNPEPL1, RO60, ROGDI, ROMO1, ROR1, ROR2, RPA1, RPAP3, RPGR, RPIA, RPL10A, RPL11, RPL13, RPL18A, RPL22L1, RPL26, RPL27, RPL32, RPL36, RPL36A, RPL5,
RPLP0, RPP14, RPRM, RPS15, RPS17, RPS20, RPS3A, RPS4Y2, RPS5, RRP1, RRS1, RSAD1, RSBN1, RSF1, RSPH9, RTBDN, RTCA, RUFY2, RUNX1T1, RUSC2, RWDD3, RYR2, S100A6, S1PR1, SAAL1,
SAMD10, SAP30, SAR1B, SASS6, SAT1, SBK2, SCAF8, SCAMP2, SCAP, SCAPER, SCARA5, SCARB1, SCARB2, SCG3, SCLY, SCMH1, SCN3A, SCN8A, SCO1, SCPEP1, SCRN2, SCRT1, SCX, SDAD1, SDC4,
SEC24B, SEC24D, SELENOM, SEMA3G, SENP1, SENP7, SEPTIN12, SERINC3, SETD6, SEZ6L, SF3A3, SF3B2, SFN, SFXN3, SGCE, SGCZ, SGSM1, SH3BP2, SH3BP5, SH3GL1, SH3GL2, SHB, SHCBP1, SHF, SHISA2,
SHROOM1, SIN3B, SIPA1, SIX1, SKIC8, SLAIN2, SLC16A1, SLC16A2, SLC19A1, SLC1A1, SLC22A4, SLC25A12, SLC25A29, SLC25A37, SLC25A38, SLC25A4, SLC26A6, SLC29A3, SLC2A1, SLC30A5, SLC30A9, SLC35E4, SLC35F1, SLC36A1, SLC37A1,
SLC39A9, SLC43A3, SLC44A5, SLC46A3, SLC48A1, SLC4A7, SLC4A8, SLC50A1, SLC52A3, SLC5A3, SLC68A1, SLC6A17, SLC75A1, SLC8B1, SLC9A1, SLC9D1, SLX1B, SMAP2, SMARCC2, SMARCD2, SMIM1, SMIM12, SMIM8, SMO, SMPD1,
SMPD2, SMPDL3B, SMYD3, SNAPIN, SNCB, SNHG11, SNHG7, SNORA61, SNORD32A, SNORD42B, SNRNP27, SNRPC, SNRPD1, SNTG2, SNUPN, SNX1, SNX11, SNX13, SNX15, SNX16, SNX18, SNX33, SOAT1, SORCS2, SORL1,
SOWAHA, SPAG1, SPAG6, SPART, SPATA18, SPATA2L, SPATS1, SPEF2, SPG7, SPHKAP, SPIN4, SPNS1, SPOCK1, SPRED2, SPRY2, SPRY4, SRA1, SRF, SRGAP3, SRP14, SRP9, SRSF5, SRSF9, SRXN1, SSBP4,
SSR4, SSTR4, ST6GAL1, ST6GALNAC3, ST6GALNAC5, STAG1, STAM, STARD6, STAT1, STAT6, STAU2, STEAP1, STIP1, STK4, STK40, STOML1, STOML2, STRN3, SUCLG2, SUFU, SULF2, SUMO1, SUSD5, SVOP, SWI5,
SYAP1, SYBU, SYCP2, SYF2, SYN3, SYNGR1, SYNM, SYS1, SYT17, SYT7, SYTL1, SZRD1, TAB1, TACO1, TADA2B, TAF1B, TAF1C, TAF6L, TAFA2, TAFA3, TAL2, TAMM41, TAP2, TAPBP, TBC1D2,
TBC1D4, TBC1D9, TBC1D9B, TBPL1, TBX3, TC2N, TCAM1P, TCF25, TCF7L2, TCHP, TDRD12, TDRKH, TEC, TEKT5, TESK1, TFAM, TFAP2A, TFAP2C, TFCP2L1, TFEB, TFIP11, TGM2, THRA, THRB, THTPA,
THUMPD1, THUMPD2, THY1, TIFA, TIGD2, TIMMDC1, TIMP2, TLCD2, TLE3, TLL2, TLR6, TMBIM4, TMC7, TMED4, TMEM106C, TMEM123, TMEM126A, TMEM129, TMEM132E, TMEM134, TMEM14A, TMEM150A, TMEM151B, TMEM191C, TMEM200A,
TMEM201, TMEM230, TMEM26, TMEM37, TMEM44, TMEM53, TMEM59, TMEM82, TMOD1, TMOD4, TMPPE, TMSB4X, TMUB2, TNFAIP3, TNFRSF11A, TNFRSF21, TNFSF9, TNPO1, TNR, TNS3, TOGARAM1, TOMM20L, TOMM22, TOMM5, TOPBP1,
TOR1AIP1, TPCN2, TPD52L1, TPH2, TPM1, TPPP3, TPRKB, TRA2B, TRAF4, TRAF6, TRAF7, TRAPPC5, TRAPPC6A, TREX1, TRHDE, TRIM14, TRIM69, TRIM9, TRIP6, TRMT6, TRMU, TRO, TRPC3, TRPC4AP, TRPC6,
TRPM3, TRRAP, TSC22D3, TSEN54, TSFM, TSLIG3A, TSLIG3C, TSPAN6, TSPAN7, TSPAN9, TSPYL2, TSPYL3, TSTD3P, TTC32, TTC34, TTC5, TTC7B, TTC9B, TTLL13, TTLL4, TTLL6, TTPAL, TTYH1, TUBA1C, TUBGCP3,
TUG1, TULP3, TWSG1, TXNDC16, TXNL1, TYK2, TYW2, UBAP1, UBE2E3, UBE2G2, UBE2I, UBE2O, UBE2QL1, UBE2W, UBE3D, UBQLN4, UBR2, UBR7, UCHL5, UCP1, UGGT2, UIMC1, ULK3, UNC45A, UNC50,
UNC5B, UNC5C, UNC5D, UNC79, UQCC2, UQCC5, UQCRC1, UQCRC2, UQCRQ, USP2, USP42, USP9X, UTP25, UTP6, VCAN, VCL, VCPIP1, VKORC1, VLDLR, VPS18, VPS36, VPS37D, VPS4A, VPS4B, VSTM2B,
VSTM4, VSTM5, VTA1, WASHC3, WDR18, WDR41, WDR45B, WDR46, WDR70, WDR81, WDR89, WIF1, WIPF2, WNT9B, WRAP53, WRNIP1, XKR5, XPO4, XTBD1, XYLB, YAE1, YDJC, YIPF1, YJU2B, YTHDF2,
YWHAH, ZBTB11, ZBTB14, ZBTB33, ZBTB39, ZC3H10, ZC3H12A, ZC3H13, ZC3H14, ZC3H18, ZC3H7A, ZCCHC18, ZCCHC4, ZCWPW1, ZDHHC18, ZEB2, ZFC3H1, ZFP2, ZFP28, ZFP41, ZFP90, ZFPM2, ZFX, ZFYVE26, ZGPAT,
ZKSCAN2, ZMYM1, ZMYND15, ZNF148, ZNF250, ZNF394, ZNF638, ZRSR2P1, ZSCAN21, ZSWIM8, ZZZ3
